GO term: cellular response to type I interferon
Species: Sus scrofa
Database: Gene Ontology annotations
Description: Any process that results in a change in state or activity of a cell (in terms of movement, secretion, enzyme production, gene expression, etc.) as a result of a type I interferon stimulus. Type I interferons include the interferon-alpha, beta, delta, episilon, zeta, kappa, tau, and omega gene families.
Identifier: GO:0071357
Synonyms: cellular response to type I IFN
Parent terms: is a response to type I interferon; is a cellular response to cytokine stimulus
Child terms with annotated genes: type I interferon-mediated signaling pathway (37)
Aspect: biological process
Evidence codes: IMP mutant phenotype

Genes annotated directly (2):
- CYP3A29 (cytochrome P450 family 3 subfamily A member 29): involved in, IMP PMID:24525126
- MX1 (MX dynamin like GTPase 1): involved in, IMP PMID:24500530

Further genes annotated to more specific terms (37):
A0A4X1W6J7, A0A5G2QA15, A0A5G2QHB7, A0A8W4F7R3, IFITM1, IFN-ALPHA-1, IFN-ALPHA-10, IFN-ALPHA-15, IFN-ALPHA-8, IFN-DELTA-2, IFN-DELTA-6, IFN-OMEGA-2, IFN-OMEGA-5, IFN-OMEGA-7, IFNAR1, IFNAR2, IFNB1, IFNE, IRAK1, IRF3, JAK1, LOC100155760, LOC100156936, LOC100519082, LOC100626247,
LOC100737904, LOC102161418, MYD88, OAS1, OAS2, OASL, P49879, SIN3A, STAT1, STAT2, TRIM65, TYK2
